Organism: Mus musculus
Source: Enrichr library ENCODE Histone Modifications 2015
Set type: genes marked by a histone modification in a cell type, from ChIP-seq
Resource: http://genome.ucsc.edu/ENCODE/downloads.html

Genes (1998):
1500009L16Rik, 1600002D24Rik, 1600029I14Rik, 1600029O15Rik, 1700001L05Rik, 1700003E16Rik, 1700003M07Rik, 1700007J10Rik, 1700010I14Rik, 1700012B09Rik, 1700016H13Rik, 1700017J07Rik, 1700019G24Rik, 1700020N18Rik, 1700024G13Rik, 1700030K09Rik, 1700031P21Rik, 1700034G24Rik, 1700045I19RIK, 1700047G03Rik, 1700052I22Rik, 1700064M15Rik, 1700066B17Rik, 1700067K01Rik, 1700125H03Rik,
1810013A23Rik, 1810014B01Rik, 1810034E14Rik, 2010016I18Rik, 2210408F21Rik, 2210416O15Rik, 2310001K24Rik, 2310002D06Rik, 2310005A03Rik, 2310033P09Rik, 2310069G16Rik, 2410017I17Rik, 2810429I04Rik, 2900041M22Rik, 2900057B20Rik, 3110009F21Rik, 3300002I08Rik, 4921504E06Rik, 4930417O13Rik, 4930447C04Rik, 4930455C13Rik, 4930470P17Rik, 4930478L05Rik, 4930486F22Rik, 4930511M06Rik,
4930515B02Rik, 4930520O04Rik, 4930539M17Rik, 4930556J02Rik, 4930556N09Rik, 4930567H12Rik, 4930568G15Rik, 4930570G19Rik, 4931408D14Rik, 4933413J09Rik, 4933424G05Rik, 4933430H16Rik, 4933431E20Rik, 4933433H22Rik, 4933440M02Rik, 5033406O09Rik, 5330413P13Rik, 5430403N17Rik, 5730409E04Rik, 5830454E08Rik, 6430571L13Rik, 6530402F18Rik, 6820408C15Rik, 8030443G20Rik, 8430423G03Rik,
9230112J17Rik, 9330158H04Rik, 9430021M05Rik, 9530080O11Rik, 9530082P21Rik, A230020J21Rik, A230108P19Rik, A2m, A330040F15Rik, A330048O09Rik, A430035B10Rik, A730043L09Rik, A730056A06Rik, A930016O22Rik, AA414768, AA986860, Aadat, Aatk, AB124611, Abca2, Abca8b, Abcb1a, Abcb4, Abcb6, Abcc6,
Abcc9, Abcg1, Abcg3, Abcg4, Abhd16b, Abhd8, Ablim2, Abo, ABP1, Abr, Acap1, Acbd7, Ackr5, Acot12, Acot2, Acox2, Acox3, Acoxl, Acrbp, Acsl5, Acss1, Acta1, Acta2, Actl6b, Actn2,
Actn3, Actrt3, Acy3, Adad1, Adam12, Adam3, Adam32, Adamts14, Adamts5, Adamts7, Adamtsl2, Adgb, Adgrd1, Adgrf4, Adgrf5, Adgrg1, Adgrv1, Adh7, Adipor2, Adm2, Adora1, Adra1b, Adra1d, AF529169, Agbl2,
Agbl4, Ager, Ago1, AI317395, AI429214, AI467606, AI507597, AI593442, Aifm3, Aire, Akap12, Akap5, Akt3, Aldh1a2, Aldh1a3, Aldh1b1, Aldoa, Alkal2, Alox12b, Als2cl, Alx3, Amer3, Amotl1, Ampd2, Amph,
Amt, Angpt1, Angptl7, Ankef1, Ankmy1, Ankrd1, Ankrd22, Ankrd29, Ankrd55, Ankrd6, Ankrd60, Ano3, Ano5, Antxrl, Aoah, Aoc1l3, Aox3, Ap1b1, Ap1m2, Apc2, Aph1c, Apoa5, Apobec1, Apobec3, Apoc4,
Aqp8, Arap3, Areg, Arfgef3, Arhgap32, Arhgap36, Arhgdig, Arhgef1, Arhgef10l, Arhgef19, Arhgef26, Arhgef3, Ark2c, Arnt2, Arsa, Art4, Arx, Asah2, Ascc2, Asic1, Bnc1, Atoh1, Atoh7, Atp10d, Atp12a,
Atp1a3, Atp23, Atp2b3, Atp5mf, Atp6v0e2, Atp6v1c2, Atp6v1g2, Atp8a2, Atp8b5, Atpaf1, Atxn7l2, AU016765, Avpr1a, AW011738, AW551984, Axl, B3galnt1, B430010I23Rik, B430319G15Rik, B4galt1, B4galt6, Baiap3, Bank1, Barhl1, Batf,
Batf2, Bbs1, Bbs2, Bbs7, BC021891, BC048507, BC048679, BC049352, BC051142, BC051628, BC061194, BC096441, BC100451, Bcas3os1, Bcl6b, Bcor, Bgn, Bhlhb9, Bhmt, Bhmt2, Bnipl, Bphl, Bpifc, Brdt, Brinp2,
Brsk1, Brsk2, Bspry, Bst1, Bsx, C130026L21Rik, C130083M11Rik, C1ql3, C1qtnf12, C1qtnf3, C1qtnf4, C1qtnf5, C1ra, C2cd4a, C2cd4b, C3, C330024C12Rik, C330024D21Rik, C3ar1, C5ar2, C9, Ca10, Ca13, Ca6, Ca9,
Cacna2d3, Cacng1, Cacng4, Cadps2, Calb1, Calcoco2, Calcrl, Calhm6, Calml3, Calr3, Camkv, Capn5, Capn6, Capsl, Card11, Card14, Carmil3, Cartpt, Casp14, Catsperd, Cav2, Cavin4, Cbfa2t3, Cblc, Cbln1,
Cbln1os, Ccbe1, Ccdc121rt3, Ccdc13, Ccdc142, Ccdc149, Ccdc158, Ccdc160, Ccdc162, Ccdc17, Ccdc180, Ccdc181, Ccdc39, Ccdc57, Ccdc73, Ccdc81, Ccdc83, Cckbr, Ccl6, Ccn4, Ccnb2, Ccnd3, Ccnq, Cd14, Cd164l2,
Cd1d2, Cd248, Cd37, Cd46, Cdc42ep2, Cdcp1, Cdh13, Cdh15, Cdh22, Cdh3, Cdhr1, Cdk1, Cdk15, Cdk20, Cdkl1, Cdkn2c, Cdx1, Ceacam1, Ceacam13, Ceacam18, Ceacam20, Celf3, Celf5, Celf6, Celsr2,
Celsr3, Cemip, Cerkl, Cerox1, Cers1, Cfap100, Cfap144, Cfap206, Cfap20dc, Cfap210, Cfap263, Cfap276, Cfap43, Cfap44, Cfap45, Cfap47, Cfap53, Cfap58, Cfap65, Cfap74, Cfap91, Cfap97d2, Cfi, Cftr, Cgas,
Cgn, Cgref1, Ch25h, Chad, Chd2, Chd9, Chodl, Chp2, Chrdl2, Chrm2, Chrm3, Chrna3, Chrna4, Chrnb1, Chst10, Cib2, Cibar1, Cibar2, Cidea, Cidec, Cimap1c, Ckmt1, Cldn11, Cldn6, Cldn8,
Clec2l, Clec3a, Clgn, Clip3, Clvs1, Clxn, Cmbl, Cmklr2, Cnga4, Cnih3, Cnn1, Cntd1, Cntnap1, Col11a1, Col16a1, Col2a1, Col4a5, Col5a1, Col6a2, Col6a5, Col8a1, Col8a2, Colec11, Coro1a, Cox7a1,
Cox8b, Coxfa4l3, Cpe, Cplx3, Cpm, Cpne4, Cpne5, Cpne7, Cpne8, Cpq, Cpxm2, Creb3l3, Crhr1, Crispld2, Crtac1, Cryba2, Crygc, Csad, Csdc2, Csf2rb, Csf3, Cstad, Cstpp1, Gip, Cth,
Ctnna2, Ctrb1, Ctsc, Ctsj, Ctxnd1, Cul9, Cutal, Cuzd1, Cx3cl1, Cxcl1, Cxcl13, Cxcl2, Cxcl3, Cxcr2, Cxcr4, Cyb5r2, Cybrd1, Ahrr, Cyp24a1, Cyp2j9, Cyp2s1, Cyp4b1, Cyp4f39, Cyp7b1, Cys1,
Cyth4, Cyyr1, D130043K22Rik, D230030E09Rik, D430036J16Rik, D430041D05Rik, D5Ertd605e, D630033O11Rik, D7Ertd143e, D930020B18Rik, Daam2, Dab1, Dach2, DBC1, Dbn1, Dbt, Dbx1, Dcdc2b, Ddit4l, Ddx19b, Ddx25, Ddx4, Decr2, Def6, Cr2,
Defb19, Dennd1c, Dennd4a, Dennd4b, Dgkb, Dgkg, Dgki, Dgkk, Cit, Dhdh, Dio2, Dio3, Diras1, Disc1, Disp2, Dkk4, Dlk2, Dll4, Dmc1, Dmrtc2, Dmtn, Dnaaf2, Dnaaf3, Dnah1, Dnah7a,
Dnai3, Dnaja4, Dnajb3, Dnajc4, Dnajc5g, Dnajc7, Dnali1, Dnph1, Dock10, Dok5, Gpt, Dpep1, Dpp10, Dpy19l2, Drp2, Drc1, Drc5, Drd1, Drd4, Drd5, Dsc3, Dscam, Dusp15, Dusp3, Dusp4,
Dync2h1, E030011O05Rik, E030018B13Rik, E030025P04Rik, E130006D01Rik, E130018N17Rik, E330013P04Rik, Eci2, Eci3, Ect2l, Edar, Ednra, Ednrb, Efcab12, Efcc1, Efhc2, Egfem1, Egflam, Egr4, Eif2ak2, Eif4ebp3, Elapor1, Elapor2, Elovl3, Emb,
Emc9, Emilin2, Emilin3, Emp2, Enkd1, Enpp2, Enpp7, Entpd2, Entpd3, Entpd8, Eomes, Epb41l4a, Epcam, Epha3, Epha8, Ephb2, Ephx2, Eps8l1, Ereg, Erln, Esrrb, Evpl, Exoc3l, Exoc3l4, F2rl3,
F5, F630206G17Rik, F7, Fabp5, Fam124a, Fam131a, Fam131b, Fam131c, Fam135b, Fam13a, Fam163b, Fam171b, Fam174b, Fam184b, Fam217a, Fam221b, Fam228a, Fam229a, Fam241b, Fam81a, Fancl, Fbln1, Fbln5, Fbln7, Fbn2,
Fbp2, Fbxo17, Fbxo41, Fbxo44, Fermt3, Fgf12, Fgf2, Fgf20, Fgf23, Fgf5, Fgfbp1, Fgfbp3, Fgfr2, Fgfr4, Fggy, Fhod3, Fibcd1, Fibin, Filip1, Flrt2, Flt4, Fmr1os, Fn3k, Fndc3c1, Folr1,
Foxa1, Foxa3, Foxb2, Foxe3, Foxf2, Foxi3, Foxl2, Foxn4, Frmd3, Frmd4b, Fry, Fsd1, Fsip1, Fstl1, Ftmt, Fuca2, Fundc2, Fxyd4, Fzd8, Fzd9, G6pc3, Gabra2, Gabrd, Gabrg3, Gabrr1,
Gad2, Gal, Gal3st3, Gal3st4, Galnt11, Galnt17, Galnt6, Gamt, Gapvd1, Garem2, Garin1b, Garin3, Gas1, Gas6, Gata3un, Gatm, Gdap1, Gdap1l1, Gdf1, Gdf2, Gdpd4, Gemin8, Gfra1, Gfra3, Ggt7,
Ggta1, Ghrl, Gimap1, Gimap5, Gimap9, Gipc3, Gja3, Gja5, Gjd2, Gjd2os, Gldc, Glrb, Glrp1, Glt8d2, Gm10390, Gm10432, Gm10556, Gm10790, Gm1110, Gm11346, Gm11468, Gm11545, Gm11837, Gm128, Gm14169,
Gm14858, Gm15350, Gm15408, Gm1653, Gm16596, Gm17745, Gm17746, Gm19277, Gm19424, Gm19434, Gm19510, Gm19705, Gm20754, Gm38404, Gm4961, Gm5095, Gm5111, Gm5126, Gm5134, Gm525, Gm5535, Gm7538, Gm826, Gm8883, Gm9899,
Gm9926, Gm9961, Gmfg, Gng11, Gng2, Gng4, Golim4, Got1l1, Gp1ba, Gpa33, Gpd2, Gpha2, Gpm6a, Gpr135, Gpr143, Gpr153, Gpr156, Gpr158, Gpr15lg, Gpr176, Gpr3, Gpr55, Gpr68, Gpr75, Gpr83,
Gprc5b, Gprin1, Gprin3, Gpx7, Gramd4, Greb1, Grem2, Grid2, Grik1, Grik2, Grik4, Grin1, Grin2d, Gsta4, Gstm2, Gstm3, Gstm6, Gsto1, Gstp2, Gstt1, Gtf2a1l, Gtpbp3, Guca2a, Guca2b, Gucy1a2,
Gusb, Gypa, Gypc, H1f6, H2-DMa, H2-K1, H2-Q4, H2bc27, H4c3, H4c4, H4c6, Hacd4, Hal, Hapln4, Hcar1, Hcar2, Hck, Hcls1, Hdac11, Hdx, Heatr6, Hes6, Hfe, Hfm1, Hgfac,
Hhat, Hic1, Hk2, Hkdc1, Hmcn1, Hmgcll1, Hmgcs2, Hnf4g, Hoatz, Hopx, Hormad1, Hormad2, Hoxc6, Hoxd1, Hoxd11, Hoxd3, Hpn, Hrh3, Hs3st6, Hs6st3, Hsd17b14, Hsf2bp, Hsf4, Hsh2d, Hspa1l,
Hspb8, Htr1d, Htr1f, Htr4, Htra1, Hvcn1, Hyal3, Icam5, Ido2, Ier3, Igf2os, Igfbp7, Igsf10, Igsf9, Ikzf1, Il11ra1, Il17d, Il17rd, Il17re, IL1F9, Il1r1, Il1rn, Il20ra, Il23a, Il2rg,
Il31, Il34, Ildr2, Impdh1, Inka2, Inpp5j, Insc, Insl3, Insl6, Insrr, Iqsec1, Irak3, Irf6, Irf8, Isl1, Itga10, Itga2, Itgbl1, Itih3, Iyd, Izumo1, Jade2, Jakmip2, Jhy, Jph3,
Katnal2, Kbtbd12, Kbtbd13, Kcna4, Kcnab1, Kcnab3, Kcnd3os, Kcnip1, Kcnj10, Kcnj11, Kcnj12, Kcnj5, Kcnk12, Kcnk5, Kcnk6, Kcnma1, Kcnn1, Kcnq2, Kcnq3, Kcnt1, Kcp, Kctd16, Khdrbs2, Kif19a, Mpp1,
Kif26b, Kif3c, Kif6, Kis2, Klc3, Klf14, Klf15, Klhdc7a, Klhl10, Klhl30, Klhl31, Klhl36, Klk9, Knstrn, Krt222, L1cam, L1td1, L3mbtl4, Lag3, Lama3, Lancl3, Large1, Larp6, Lbh, Ldb2,
Ldc1, Ldhd, Lenep, Lfng, Lgals4, Lgi3, LHFP, Lhfpl2, Lhfpl5, Lhpp, Lhx4, Liat1, Lin7b, Lingo2, Lingo3, Lipt1, Lipt2, Lix1l, Lmnb2, Lmod1, Lmtk3, Lncbate10, LOC100503496, LOC666331, Lockd,
Lpar5, Lrat, Lrfn3, Lrfn4, Lrif1, Lrmda, Lrp3, Lrpap1, Lrrc10b, Lrrc17, Lrrc2, Lrrc23, Lrrc3, Lrrc34, Lrrc36, Lrrc38, Lrrc49, Lrrc63, Lrrc71, Lrrd1, Lrriq1, Lrrk1, Lrrk2, Lrrn4cl, Lrrtm2,
Lsr, Lta, Ltf, Lvrn, Ly75, Lynx1, Lyve1, Lzts1, M1ap, Magea9, Magi2, Mall, Mamdc2, Man2b2, Mansc1, Map1a, Map3k15, Map3k20, Mapk10, Mapk12, Mapk15, Mapk8ip1, Mapk8ip2, Marchf10, Marchf11,
Marveld1, Masp1, Mast1, Matcap2, Matk, Matn2, Matn3, Mc3r, Mc5r, Mcam, Mcc, Mcoln3, Mctp1, Mcub, Mdfic, Mdh1b, Me3, Mecom, Med31, Mef2b, Megf6, Mei1, Mei4, Meiob, Meioc,
Hgf, Met, Metap1d, Mfng, Mfrp, Mfsd6l, Mgat4a, Mgat5b, Mgl2, Mgmt, Mia, Miat, Mindy4, Mip, Mir100hg, Mir107, Mir128-2, Mir129-2, Mir1306, Mir130a, Mir142, Mir148a, Mir18, Mir187, Mir1895, Mir1901,
Mir1904, Mir1907, MIR1940, Mir1956, Mir1960, Mir1982, Mir199a-2, Mir19a, Mir214, Mir24-1, Mir290a, Mir3057, Mir3074-1, Mir3089, Mir3092, Mir3093, Mir30a, Mir3102, Mir3107, Mir34a, Mir34b, Mir351, Mir375, Mir3971, Mir425,
Mir486, Mir540, Mir686, Mir704, Mir744, Mir761, Mir9-3, Mir93, Mir99ahg, Mirlet7b, Mirt1, Mixl1, Mks1, Mlph, Mmp10, Mmp23, Mmp28, Mmp9, Mnd1, Mns1, Mog, Mov10, Moxd1, Mpp2, Mpp3,
Mpp4, Mrc2, Mrm1, Msl3l2, Msmp, Msx3, Mt3, Mtcl3, Mtmr7, Mtnr1a, Mtus2, Muc1, Muc20, Musk, Mvb12b, Mxra8, Myadml2, Mycbpap, Myh14, Myh7b, Myo1f, Myo3a, Myo7a, Myo7b, Myocd,
Myoz2, Naalad2, Naif1, Nanos3, Nav2, Ncam2, Ncan, Nckap5, Ncmap, Ndrg2, Nebl, Necab2, Nedd9, Nelfb, Nes, Neu2, Neu3, Neurog2, Neurog3, Nfasc, Nfatc2, Nfe2, Ngf, Nherf2, Niban1,
Nicol1, Nif3l1, Nipal1, Nipal4, Nkain3, Nkain4, Nkx2-2, Nkx3-1, Nkx3-2, Nkx6-1, Nlrc3, Nlrc5, Nlrx1, Nmbr, Nmral1, Nmu, Nnat, Nnmt, Nod2, Nol3, Nos2, Nostrin, Nox4, Npas1, Npas3,
Npdc1, Nphp1, Npl, Nptx1, Npw, Nqo1, Nqo2, Nr0b2, Nr1h3, Nr1h4, Nr1i2, Nr2e1, Nr2f2, Nr3c2, Tec, Nrg2, Nrg4, Nrgn, Nrip2, Nrip3, Nrn1l, Nrp2, Nrsn1, Nrtn, Nrxn1,
Nsg2, Nsun7, Nt5c1a, Nt5c2, Ntrk1, Ntsr1, Nuak2, Nudt16l2, Nuggc, Numa1, Nxph2, Nxph4, Oacyl, Oas1f, Oas2, Oas3, Oasl1, Odad2, Olfml2a, Olfml2b, Olr1, Oplah, Optc, Or6s1, Osmr,
Oxct1, P2rx1, P2ry14, P4ha2, P4ha3, Pabpc5, Padi2, Pak5, Pakap, Palm3, Pamr1, Papolb, Paqr5, Paqr6, Paqr8, Paqr9, Parp16, Parp9, Pax8, Pbx4, Pcbd1, Pcbp3, Pcca, Pcdh18, Pcdha1,
Pcdhac2, Pcdhgb8, Pcnx2, Pcolce2, Pcp4l1, Pcsk2, Pcsk5, Pcsk9, Pde11a, Pde3a, Pdgfb, Pdgfd, Pdilt, Pdk4, Pdlim2, Pdp2, Pdzd2, Pdzd9, Pdzrn3, Pear1, Pecr, Peli3, Penk, Pepf, Pfn3,
Pgap6, Pgcka1, Pgm5, Pgpep1, Pgpep1l, Phactr3, Phc1, Phc2, Pheta2, Phgr1, Phox2a, Phtf1, Phyhip, Pierce1, Pik3ap1, Pik3r5, Pim2, Pir, Pitpnm3, Pitx2, Pitx3, Piwil2, Pkd2l2, Pklr, Pla2g15,
Pla2g2e, Pla2g4a, Pla2g4e, Pla2g6, Plac1, Platr22, Platr26, Plaur, Plcb1, Plcb2, Plcb4, Plcd1, Plcl1, Plcxd3, Plek2, Plekha2, Plekhd1, Plekhd1os, Plekhg6, Plekhh2, Plekhn1, Plekhs1, Plet1, Plin5, Plpp4,
Plppr5, Plvap, Ccn3, Pm20d2, Pml, Pnldc1, Pnliprp2, Pnma3, Pon1, Pon3, Pop5, Porcn, Postn, Pou3f1, Pparg, Ppargc1a, Ppargc1b, Ppp1r14c, Ppp1r1a, Ppp1r3g, Ppp1r42, Ppp2r2b, Prag1, Pram1, Pramel15,
Prdm5, Prdm8, Prelid2, Prelid3a, Prkag2, Prkar2a, Prkcg, Prkcq, Prkg2, Procr, Prok2, Prokr1, Prom2, Proz, Prpsap2, Prr15l, Prr19, Prr23a2, Prrt1, Prrt2, Prrt3, Prrx2, Prss12, Prss35, Prss44,
Prss48, Prss50, Prss52, Prss56, Prss57, Prune2, Psd, Psg20, Psmb11, Psrc1, Pstpip1, Ptafr, Pter, Ptgdr2, Ptgds, Ptges, Ptgis, Ptgs2, Pthlh, Ptk7, Ptpdc1, Ptpn18, Ptprb, Ptprr, Ptrh1,
Pygl, Qprt, Qrfpr, Qrfprl, Qrich2, Qsox2, Rab11fip4, Rab13, Rab19, Rab9b, Rabep2, Rac3, Rad51ap2, Radx, Raet1a, Ralyl, Ramp3, Rap1gap2, Rapgefl1, Rarg, Rarres1, Rasgef1a, Rasgef1c, Rasgrf2, Rasgrp1,
Rasl12, Rasl2-9, Rassf9, Raver2, Rbakdn, Rbbp8nl, Rbm11, Rbm24, Rbm43, Rbm44, Rbms2, Rbpjl, Rcan2, Rcsd1, Rec114, Reep2, Reg4, Rem2, Rfx6, Rgs14, Rgs19, Rgs22, Rgs4, Rgs6, Rgs7,
Rgs9, Rhbg, Rhebl1, Rhoh, Rhot2, Ribc2, Ric3, Rims1, Ripk4, Ripply2, Rln1, Rln3, Rnase13, Rnasel, Rnd3, Rnf112, Rnf123, Rnf141, Rnf144b, Rnf17, Rnf182, Rnf183, Rnf217, Rnf227, Sag,
Robo1, Rps23rg1, Rps6kl1, Rptoros, Rtbdn, Rtkn, Rtl5, Rtn1, Rtn2, Rtp4, Rufy4, S100a16, S100a3, S100b, S1pr1, S1pr3, S1pr5, Sack1b, Sack1f, Sacs, Samd12, Sapcd2, Sarm1, Sds, Sbk3,
Sbspon, Scara3, Scara5, Scel, Scg3, Scn5a, Scrn1, Scrt2, Scx, Sdc4, Sdcbp2, Sdr39u1, Selenbp1, Selenbp2, Sell, Sema3f, Sema4b, Sema4g, Septin12, Septin6, Sergef, Serhl, Serpinb1a, Serpinb1c, Serpinb5,
Serpinb6c, Serpinb9b, Serpini1, Sertad4b, Sertm1, Sfrp2, Sfrp4, Sgcd, Sgk1, Sgsm1, Sgsm3, Sh3bgr, Sh3gl2, Sh3rf3, Shc4, Shd, Shisa6, Shmt1, Shox2, Shroom3, Shtn1, Sim2, Sirpa, Sit1, Skida1,
Sla2, Slain1, Slamf1, Slc10a3, Slc13a2, Slc13a5, Slc15a3, Slc16a13, Slc16a4, Slc17a6, Slc17a7, Slc18b1, Slc1a2, Slc1a6, Slc1a7, Slc22a8, Slc23a1, Slc25a2, Slc25a47, Slc26a1, Slc26a2, Slc26a5, Slc27a2, Slc27a3, Slc27a6,
Slc29a3, Slc29a4, Slc2a12, Slc2a3, Slc2a4, Slc30a2, Slc33a2, Slc35c1, Slc35f3, Slc37a1, Slc37a4, Slc39a11, Slc39a14, Slc44a3, Slc44a5, Slc47a1, Slc49a3, Slc4a5, Slc4a9, Slc5a11, Slc5a5, Slc60a2-ps1, Slc60a2-ps2, Slc68a1, Slc6a1,
Slc6a13, Slc6a20a, Slc6a20b, Slc7a8, Slc9a2, Slc9a7, Slc9b1, Slc9b2, Slco4a1, Slco4c1, Slfn2, Slfn9, Slitrk2, Smc1b, Smco2, Smim33, Smim43, Smkr1-ps, Smoc1, Smpdl3b, Smtnl1, Smyd1, Snai2, Snap25, Sncb,
Snhg4, Snora31, Snora47, Snora61, Snord100, Snord110, Snord15b, Snord16a, Snord17, Snord1b, Snord1c, Snord35a, Snord45b, Snord85, Snord88a, Sohlh2, Sorbs2, Sorcs1, Xdh, Sowahd, Sox1, Sox12, Sox14, Sox2, Sox7,
Spaca7, Spag1, Spag16, Spag5, Spag6, Spata31g1, Spata45, Spats1, Spdye4b, Spef1, Spef2, Sphkap, Spin4, Spint2, Spmip4, Spmip5, Spock1, Spon1, Spon2, Spr, Sptbn4, Spz1, Sqor, Srpk3, St6gal2,
St8sia6, Stac, Stambpl1, Stap2, Star, Stard13, Stat6, Stbd1, Stc1, Stc2, Steap2, Steap3, Steap4, Stk31, Stk32a, Stkld1, Stoml3, Ston1, Stox1, Stpg2, Stra6, Stra6l, Strn4, Stum, Stxbp5l,
Stxbp6, Styxl2, Sulf1, Sulf2, Sult5a1, Sun3, Susd4, Susd5, Sv2a, Svip, Svop, Syce1, Syk, Syn2, Syna, Syndig1, Synpo2, Synpo2l, Synpr, Syt10, Syt14, Syt15, Syt2, Syt8, Tac1,
Tacc2, Taf1b, Tafa3, Tafa5, Tagln, Tagln3, Tal2, Taok2, Tars3, Tbc1d4, Tbcel, Tbrg3, Tbx15, Tbx3os2, Tbx4, Tcaf2, Tceal3, Tcerg1l, Tcf7, Tcn2, Tdrd1, Tdrd5, Tef, Tekt4, Tent5b,
Tert, Tex10, Tex12, Tex14, Tex22, Tex54, Tex9, Tff3, Tfpi, Tfpi2, Tgfb2, Tgfbi, Thbd, Thrsp, Timp1, Timp2, Tirap, Tle6, Tll1, Tll2, Tlr4, Tlr9, Tlx1, Tm6sf2, Tmc7,
Tmcc2, Tmeff2, Tmem117, Tmem121, Tmem130, Tmem132e, Tmem141, Tmem145, Tmem151a, Tmem169, Tmem176a, Tmem176b, Tmem178, Tmem179, Tmem184a, Tmem220, Tmem221, Tmem235, Tmem253, Tmem269, Tmem273, Tmem45a, Tmem52, Tmem62, Tmem72,
Tmem74, Tmem74b, Tmem88, Tmem8b, Tmem91, Tmie, Tmprss3, Tmprss4, Tmprss6, Tmt1b, Tnc, Tnfaip3, Tnfrsf10b, Tnfrsf11a, Tnfrsf11b, Tnfrsf14, Tnfrsf17, Tnfrsf1b, Tnfsf10, Tnfsf11, Tnfsf12, Tnfsf15, Tnk1, Tnnt2, Tomm20l,
Lcp1, Tpbg, Trabd2b, Trem2, Treml1, Treml4, Trim15, Trim17, Trim29, Trim67, Trim68, Trnp1, Trp53cor1, Trp53i11, Trpa1, Trpc6, Trpm1, Trpv3, Tsc22d3, Tsen15, Tshr, Tshz1, Tspan1, Tspan15, Tspan2,
Tspan8, Tspoap1, Tspyl3, Tstd1, Ttc12, Ttc22, Ttc34, Ttc8, Ttc9, Tti1, Ttll3, Ttll9, Ttyh1, Tub, Tuba4a, Tvp23a, Txnrd1, Txnrd3, Uba7, Ube2i, Ube2l6, Ube2u, Uchl4, Ugt8a, Unc5d,
Uncx, Upk2, Upp1, Uprt, Uqcc1, Usp11, Usp49, Usp51, Vat1l, Vgll2, Vipr2, Vldlr, Vopp1, Vps45, Vstm2b, Vstm4, Vtcn1, Vwa2, Was, Wasf3, Wdr17, Wdr35, Wdr54, Wdr72, Wls,
Xirp1, Xkr4, Ybx2, Zap70, Zar1, Zbtb8a, Zbtb8b, Zcchc18, Zeb2os, Zfp105, Zfp114, Zfp133-ps, Zfp239, Zfp26, Zfp420, Zfp454, Zfp456, Zfp459, Zfp488, Zfp516, Zfp52, Zfp551, Zfp579, Zfp612, Zfp629,
Zfp641, Zfp707, Zfp710, Zfp747l1, Zfp759, Zfp781a, Zfp783, Zfp799, Zfp820, Zfp827, Zfp879, Zfp92, Zfp945, Zfp956, Zhx2, Zim1, Zkscan16, Zkscan2, Zmynd10, Zmynd11, Zmynd8, Zswim2

Set: H3K4me1 placenta mm9
